striated muscle contraction (GO:0006941)
Drosophila melanogaster, FlyEnrichr library GO Biological Process GeneRIF Predicted zscore

Set type: genes predicted for the term from their co-expression with genes already linked to it

Genes (100):
- AGO2 (Argonaute 2)
- alpha-Spec (alpha Spectrin)
- Apc (APC-like)
- Atg2 (Autophagy-related 2)
- beta-Spec (beta Spectrin)
- Bruce (BIR repeat containing ubiquitin-conjugating enzyme)
- C3G (C3G guanyl-nucleotide exchange factor)
- Chc (Clathrin heavy chain)
- cher (cheerio)
- chico (chico)
- cnk (connector enhancer of ksr)
- cora (coracle)
- Crag (Calmodulin-binding protein related to a Rab3 GDP/GTP exchange protein)
- Csk (C-terminal Src kinase)
- Cyfip (Cytoplasmic FMR1 interacting protein)
- Dark (Death-associated APAF1-related killer)
- Dcr-1 (Dicer-1)
- Dg (Dystroglycan)
- Dhc64C (Dynein heavy chain 64C)
- DIP2 (DISCO Interacting Protein 2)
- dl (dorsal)
- Dp1 (Dodeca-satellite-binding protein 1)
- Dscam1 (Down syndrome cell adhesion molecule 1)
- Dys (Dystrophin)
- eIF4G1 (eukaryotic translation initiation factor 4G1)
- enok (enoki mushroom)
- ens (ensconsin)
- foi (fear-of-intimacy)
- fwd (four wheel drive)
- garz (gartenzwerg)
- gig (gigas)
- Hipk (Homeodomain interacting protein kinase)
- htt (huntingtin)
- hyd (hyperplastic discs)
- InR (Insulin-like receptor)
- Itpr (Inositol 1,4,5,-trisphosphate receptor)
- Kdm2 (Lysine demethylase 2)
- kibra (kibra)
- kst (karst)
- kto (kohtalo)
- kug (kugelei)
- l(2)gd1 (lethal (2) giant discs 1)
- larp (La related protein)
- Lrrk (Leucine-rich repeat kinase)
- Map205 (Microtubule-associated protein 205)
- mask (multiple ankyrin repeats single KH domain)
- mbc (myoblast city)
- Mbs (Myosin binding subunit)
- mei-41 (meiotic 41)
- Mical (Molecule interacting with CasL)
- mop (myopic)
- msl-2 (male-specific lethal 2)
- Msp300 (Muscle-specific protein 300 kDa)
- msps (mini spindles)
- Myo31DF (Myosin 31DF)
- mys (myospheroid)
- Nipped-A (Nipped-A)
- Nup98-96 (Nucleoporin 98-96kD)
- Pak (p21-activated kinase)
- Pak3 (Pak3)
- PAPLA1 (Phosphatidic Acid Phospholipase A1)
- par-1 (par-1)
- Patronin (patronin)
- Pcf11 (Pcf11 cleavage and polyadenylation factor subunit)
- Pi3K68D (Phosphatidylinositol 3-kinase 68D)
- Pi3K92E (Phosphatidylinositol 3-kinase 92E)
- pigs (pickled eggs)
- Plp (Pericentrin-like protein)
- poe (purity of essence)
- RasGAP1 (Ras GTPase activating protein 1)
- raw (raw)
- Rbcn-3A (Rabconnectin-3A)
- RhoGEF2 (Rho guanine nucleotide exchange factor 2)
- Rme-8 (Receptor mediated endocytosis 8)
- robo1 (roundabout 1)
- Rok (Rho kinase)
- RtGEF (Rho-type guanine nucleotide exchange factor)
- Sara (Smad anchor for receptor activation)
- scrib (scribble)
- Sec16 (Secretory 16)
- shn (schnurri)
- Sik3 (Salt-inducible kinase 3)
- Slik (Sterile20-like kinase)
- Sos (Son of sevenless)
- spen (split ends)
- spg (sponge)
- Src42A (Src oncogene at 42A)
- SREBP (Sterol regulatory element binding protein)
- stac (staccato)
- Stat92E (Signal-transducer and activator of transcription protein at 92E)
- subdued (subdued)
- tefu (telomere fusion)
- Ten-m (Tenascin major)
- mTor (mechanistic Target of rapamycin)
- trio (trio)
- trr (trithorax-related)
- tud (tudor)
- unc-5 (unc-5)
- Vps13 (Vacuolar protein sorting 13)
- Wnk (Wnk kinase)
